Compound: SKF-104493-B2
Species: Homo sapiens
Database: Probes & Drugs

Targets (8):
- MAP2K1 (mitogen-activated protein kinase kinase 1): inhibitor; biochemical pActivity 5.62
- MAPKAPK2 (MAPK activated protein kinase 2): inhibitor; biochemical pActivity 6.06
- ACVR1B (activin A receptor type 1B): inhibitor; biochemical pActivity 5.99
- ACAD11 (acyl-CoA dehydrogenase family member 11): inhibitor; biochemical pActivity 5.68
- MAPK14 (mitogen-activated protein kinase 14): inhibitor; biochemical pActivity 6.16
- AKT1 (AKT serine/threonine kinase 1): inhibitor; biochemical pActivity 5.6
- PIM2 (Pim-2 proto-oncogene, serine/threonine kinase): inhibitor; biochemical pActivity 5.81
- PKN3 (protein kinase N3): inhibitor; biochemical pActivity 6.04
